Organism: Homo sapiens
Source: Harmonizome dataset CCLE Cell Line Gene Expression Profiles
Set type: cell line
Association: gene-cell line associations by differential expression of gene across cell lines
Measurement: gene expression by microarray

High expression (283):
HRCT1, BNC2, ETFDH, ZDHHC21, KLHL9, MTHFSD, CDC5L, PPID, SNRPC, HSP90AB1, LOC100129104, FIP1L1, SVEP1, TRAM2, SCFD2, CCKAR, C4orf46, ARMC6, LPIN1, KCNB1, TIGD5, NAF1, SORBS3, VPS52, DCUN1D4,
SNAPC3, TCF21, MYH2, AFG3L1P, MRPL14, BMPER, ARL2BP, TESK1, PAK1IP1, GLO1, MELK, RING1, EFR3A, CCDC107, RXRB, MCM3, WIZ, TAF11, COL23A1, CSF1, CLTA, FTO, OGFOD1, FAM107A, ASAP1-IT1,
MIR31HG, POLR2C, SYDE1, ADGRG7, MASP1, AARS2, DEF8, LOC100131691, UTP23, COPRS, TMEM63B, PITX1, SHCBP1, NFIX, FBXL7, DBNDD1, NPR2, TAP2, KPNA3, IL12A, KIF7, CRNDE, RBM22, C22orf42, CIAPIN1,
PUF60, PSIP1, ARHGEF39, WDR46, APC, ZNF668, AMFR, C19orf53, DEFB123, SHISAL1, ALX3, NRBP2, TMEM8B, NEIL3, LINC00619, KIF20A, EBAG9, NFIB, TMEM14A, RAD21-AS1, SLC35B2, RAD23A, STOML1, KRTAP1-3, RBPJ,
MYPN, KPNA1, DLX4, EXT1, TTTY14, RPS4Y1, TRMT1, BGN, CENPBD1P, HERC4, ARGLU1-DT, EPHA5, SCARA3, BBS2, KXD1, BBS9, TBX15, SPATA42, CLCC1, MUSK, LPAR1, ANKRD29, SMIM13, SCRIB, BRD4,
MPDZ, DELE1, DCAF4, CORO2B, SIMC1, KCNE2, FOCAD, CDKL3, BAIAP2L2, GNAI3, TMCO5A, SGCB, MTBP, NDST1, CYP26B1, BARX1, ZFY, WNT2B, PRSS12, BLTP3A, ZNF853, CSNK2A2, ASAP1, OR10H3, PSKH2,
CCBE1, TAF7L, ZNF700, ZNF319, RPGRIP1L, LOC643085, USP46, STX10, PSME3IP1, SAR1B, YJU2B, NMT2, METTL22, RNASEH2A, TPM2, RAD21, EFHC1, TMEM167B, VCL, KCNK6, ATXN7L2, SAYSD1, WNT5B, TMEM74, SLC29A1,
INSYN1, PLEC, MT1M, ADAMTS5, HSPA4, ELOF1, EEF1D, TAF2, ECSIT, AHCYL1, SLC25A46, CHRDL2, ERI1, BRD2, MRPL36, ZFHX4, DNMT1, GIN1, PLSCR4, UBE2D2, IK, IL12B, RASL12, RARS1, NUP93,
PCOLCE2, RBL2, RECK, BOD1L2, TNPO2, MAP10, TAF13, PRPF38B, HINT2, SNORA68, TCP1, PHF20, CREB3, BAG3, MGARP, GSDMD, MKX, TFG, IFNE, NUDT21, ZFPM2, DNER, NPM1, FBXO44, SLC2A4RG,
HAS3, MAP2K7, RAMP1, SCML1, SRFBP1, PFDN6, ECPAS, MSTN, BDKRB1, TEX261, FOXF1, PYCR3, CHRDL1, GINS3, ETF1, PMCHL2, CDC23, STRIP1, MIR497HG, HAND1, LYNX1, YJEFN3, C8orf48, WDR47, KCNJ2-AS1,
LHFPL6, RSPRY1, PRKACA, MNS1, BOD1, AKT1S1, SGCG, PFDN1, ROBO4, LOC100294362, KIF23, SCN3A, TSHZ3, RALGPS2, SKIC3, ZNF205, MAU2, NDC1, WDR83OS, MEGF6, POLR1E, CFAP20, ADAMTS1, FGF5, ZNF599,
MYO10, RGS3, ZNF541, CTSB, UTP6, DHRSX, TCOF1, KCNJ2

Low expression (167):
MANBA FMO6P SCGB1D2 AMBP KIAA1210 PODNL1 TAFA2 KISS1 CD3G ISCA2 TMEM207 CLIC6 LSMEM1 PNPLA4 RALGAPA2 FAM216B JARID2 LINC00113 AREL1 ANP32D LOC100507384 SUPT3H PSEN1 PPBP GPR37L1
GPR65 DOCK8-AS1 LSMEM2 KRT20 FAM133A NEURL3 MEGF10 SHPK HOMEZ LCA5L GNG13 CLSTN3 GAL3ST3 DSCAM-AS1 C20orf96 PRMT5-AS1 FOXE3 CHCHD10 TSPAN7 H4C6 CPSF4 SORT1 DISP3 ADRB3 ACOT12
ZFTRAF1 MORN3 CHMP2A IFNA8 PLPP6 ERICH3 MS4A5 PPM1B LOC389332 FAM178B KRTAP9-9 ZNF140 TTYH1 MRM3 PEX1 TNNT2 CCNG2 TMEM178A TM2D1 ZSCAN20 TESK2 NME3 ROBO2 SLC26A1 MYOT
EIF4EBP2 MAT1A TMEM260 THAP7-AS1 CLCN3 DNAJC4 ACTR1B HIBADH CTH MMP13 EXOC4 SSR4P1 L1TD1 KRTAP9-4 MPL TRIM39 ASB13 CPSF1 BMP3 RDH11 BMP15 PIGR TET2 HSDL1 SLC18A3
HYDIN RRH ZNF233 ENTREP1 ERLN OARD1 LOC100507033 FGFBP2 FBXO34 B3GNT2 DDIT3 CYB5A LINC02909 SPTLC2 LRRC61 DNAJB9 ST7-AS2 APEH DNAJC18 ZNF554 ZNF471 LOC100134368 HTR2C DUS4L MPIG6B
TSIX NOP9 HTT ERMP1 TBC1D22B VPS28 PPP6C GPR19 SLC6A6 OPN3 NOBOX FAM215A ATPAF2 WDR59 RAB9BP1 OXGR1 TAGLN3 TBC1D14 FLVCR2 ADCK5 MEIS3 PIGC PBXIP1 STAT2 STH
SUSD6 SH3BP1 KLHDC3 ZNF697 CORO7 CPN2 GSC GALNTL5 NAPB CHST4 SEC23B PDK3 KCNH8 NDUFA5 PTPRA RBM23 TBATA

Gene set: MG63
